Structure: OLQshDL
Species: Caenorhabditis elegans
Database: Alliance of Genome Resources curated wild-type expression
Description: Quadrant outer labial sheath
Identifier: WBbt:0004430
Parent terms: is a OL sheath cell; part of anterior ganglion (post); part of OL quadrant dorsal left sensillum

Genes expressed here (3):
- inx-13 (Innexin): (Nematoda Life Stage, in situ reporter) PMID:19621339
- mls-2 (Homeobox protein mls-2): (embryo Ce, in situ reporter) PMID:22537498
- ptr-10 (SSD domain-containing protein): (Nematoda Life Stage, in situ reporter) PMID:18508862
